Gene set: RNASEH2B
Species: Homo sapiens
Database: Harmonizome dataset Pathway Commons Protein-Protein Interactions
Description: ribonuclease H2, subunit B. RNase H2 is composed of a single catalytic subunit (A) and two non-catalytic subunits (B and C) and specifically degrades the RNA of RNA:DNA hybrids. The protein encoded by this gene is the non-catalytic B subunit of RNase H2, which is thought to play a role in DNA replication. Multiple transcript variants encoding different isoforms have been found for this gene. Defects in this gene are a cause of Aicardi-Goutieres syndrome type 2 (AGS2). [provided by RefSeq, Nov 2008] (NCBI Entrez Gene Database, 79621)
Link: http://www.ncbi.nlm.nih.gov/gene/79621
Set type: interacting protein
Association: protein-protein associations from low-throughput or high-throughput protein-protein interaction data
Measurement: association by data aggregation

Genes (8):
RDX, RNASEH2C, UBC, RNASEH2A, DNAJB1, NRAS, ANP32E, UBQLN2
